Transcription factor: SOHLH2 (spermatogenesis and oogenesis specific basic helix-loop-helix 2)
Species: Homo sapiens
Database: ChEA3 tissue library, circulatory
Content: genes co-expressed with the factor in samples of this tissue

Co-expressed genes (300):
GRM5, ACSBG2, ACTG1P20, RP11-84C10.1, CTA-313A17.3, DENND10P1, EEF1E1P1, HMGN2P19, RP11-51L5.3, AD000091.3, AC092573.2, SUMO2P20, RPL23AP29, XXBAC-BPGBPG24O18.1, CTB-1144G6.5, RP11-812E19.5, NPM1P28, RP11-552J9.9, CELA3A, NLRP13, RPL18AP7, OR4F5, SEPTIN14P1, GLULP6, RP11-429P7.1,
OR4F4, THAP12P5, SDAD1P3, RP11-321L2.3, DSG4, RP11-170L3.7, ARL2BPP6, SEPTIN14P24, AC011998.2, AP000593.5, RP11-359P18.1, RP11-486M3.2, MED28P8, OXT, TSPAN1, SPAG11A, AP000275.64, CTC-523E23.10, OR5AZ1P, FDPSP3, USP8P1, PAICSP3, OR11K2P, DUTP1, OR4F17,
RPS7P13, THEM5, ABCD1P2, GLRA2, TPTE2, RP11-90E9.1, IGHV3-16, UBE2NP1, AC009263.2, MDGA2, RNASEH1P2, DNAJA1P1, TUBAP4, HMGB1P48, HNRNPA1P73, HMGB1P42, MTND2P31, COX6A1P3, SORCS3, RBISP1, HMGB1P26, AC073465.1, ATP6V0E1P2, SLC25A5P4, HNRNPDLP2,
RP3-455H14.1, SEPTIN7P4, OSTCP6, AKAP17BP, HMGN2P6, RP11-156F23.2, C14orf39, PKD1L3, DCAF13P1, SDAD1P2, RP11-142C4.4, CYP51A1P1, KRT18P7, RP11-1084J3.1, MED15P7, RPL23AP85, ERHP1, RP11-400K9.2, SLC6A2, RP11-760D2.13, CTD-3131K8.1, RP11-651P23.2, SPCS2P3, TMPRSS15, RPL26P30,
RP11-77G22.2, C4orf50, C12orf56, SEPTIN7P5, RP13-228J13.5, RP11-213G2.5, RPF2P1, LILRP1, AC108039.1, RBMS2P1, AP1B1P1, RP11-477G18.2, RPS26P6, NDUFAF4P2, NANOGNB, RAB41, ATP8A2P3, CTD-3145H4.1, EIF4EP5, RP11-83M16.3, RP11-1018J11.1, RPLP0P7, RP11-809H16.3, RP11-42O15.2, RP11-573G6.2,
TRIM60P14, RP11-1166P10.6, RP11-665C16.1, RP11-136I13.1, CNOT7P1, ZP2, MAGOH3P, ATP5MGP3, HAUS1P2, UBA52P3, RPL21P71, RP1-309K20.6, CTD-2666L21.1, RP11-697N18.2, KRT18P37, RP5-837M10.1, RP11-449L13.2, SNRPCP3, RP11-382N13.3, GNG5B, RP11-201K10.3, AF196972.4, CLCN3P1, RPS3AP32, RP11-744K17.8,
PPIAP19, RP11-384C12.1, CD46P1, CH17-39B16.1, CLDN22, OSTCP2, RP11-407P15.1, RP11-456J20.1, RP13-926M18.1, H2AZP3, BCAP31P1, RANP1, TPTE, RP11-448N11.2, RP11-144O23.8, RP11-379B18.1, RRM2P3, RP11-417L14.1, GLRXP3, NPM1P45, TAGLN2P1, RPL5P33, RP4-764D2.1, TBC1D26, ST13P12,
RP11-500M8.6, GPX6, ST13P21, RP11-766H1.1, DADB-127H9.10, RPL13AP17, RP11-254G11.1, RP11-1221G12.2, KIF4B, RP11-1072C15.1, CTC-512J14.5, ERICH6, RPS3AP14, RP11-560B16.5, FAM86JP, PSMD8P1, RP11-101E3.5, TPT1P14, RPL36P16, RP11-333A23.1, PSMD12P1, CLIC1P1, RP11-114F3.2, RPL7P56, RPL12P25,
TUBBP5, RP11-278C7.1, RP11-477G18.1, ZNF214, VPS26AP1, SLC6A12, PRMT8, RP11-123M21.2, GAPDHP76, RP11-56B16.2, RP11-1021N1.1, RP11-669B18.1, PSAT1P1, RP11-195B21.3, RP11-522B15.6, DBIL5P, AC105402.2, SYF2P2, DPY19L2P4, RPS7P5, GLRX3P2, HNRNPKP2, GAPDHP31, SLC25A5P5, RPL21P110,
POU5F1P5, RPL26P37, VDAC1P11, RP3-406A7.3, RP11-1012A1.4, RP11-62J1.3, ST13P11, RPL3P12, HNRNPA1P58, GRAMD4P7, RP11-173E2.1, RP5-878I13.1, AC010547.9, DUX4L37, XRCC6P2, RPS23P1, SNX6P1, POLR3F, YWHAZP5, PRSS55, EEF1GP4, AP000866.1, NECTIN4, SYT10, SUCLA2P1,
CFL1P6, AC097523.1, WSCD2, PSMC1P11, CTD-2161E19.1, CTD-2158P22.4, LYPLA1P3, RP11-447H19.1, RP11-681N23.1, MYL6P3, THAP9, TUBBP6, HNRNPA1P32, ATP5MC2P1, AC007229.3, RPL7P24, ALDOAP1, SLC25A5P8, TUBBP2, RPL13AP23, RPL9P25, STMN1P1, RP11-1036F1.1, ACRBP, MMP13,
FABP5P2, RPSAP5, FDPSP8, RP4-725G10.3, SINHCAFP1, RPL21P111, LIPT1, AC019050.1, CTD-2410N18.1, PHKA1P1, C16orf82, AC002056.3, MYOZ3, CACNG2, XAGE5, RPS3P7, DAMA-236L13.20, RP11-318A15.7, RP11-152C15.1, HSPA8P7, RP11-220D10.1, GAPDHP32, VDAC1P2, RPL7P22, GYG1P1
